Organism: Mus musculus
Source: Alliance of Genome Resources disease annotations
Evidence codes: IEA electronic annotation

Associated genes (1):
- Cers1 (ceramide synthase 1): implicated via orthology, IEA based on CERS1 (Hsa)

Disease: progressive myoclonus epilepsy 8
A progressive myoclonus epilepsy characterized by childhood to adolescent-onset of action myoclonus, generalized tonic-clonic seizures, and slowly progressive, moderate to severe cognitive impairment that has material basis in homozygous or compound heterozygous mutation in CERS1 on chromosome 19p13.11.
Identifier: DOID:0111451
Synonyms: EMP8; EPM8; PME type 8; progressive myoclonic epilepsy 8; progressive myoclonic epilepsy due to CERS1 deficiency; progressive myoclonic epilepsy type 8
Parent terms: is a autosomal recessive disease; is a progressive myoclonus epilepsy
